cardiac jelly development
Danio rerio, Gene Ontology annotations

The process whose specific outcome is the progression of cardiac jelly over time, from its formation to the mature structure. The cardiac jelly is an acellular gelatinous matrix secreted by the myocardium and plays a central role in the septation of the heart.

Identifier: GO:1905072
Synonyms: heart cardiac jelly development
Parent terms: is a tissue development; is a animal gross anatomical part developmental process; part of heart development
Aspect: biological process
Evidence codes: IGI genetic interaction; IMP mutant phenotype

Genes annotated directly (4):
- nppb (natriuretic peptide B): acts upstream of or within, IGI with ZFIN:ZDB-GENO-190118-2 PMID:29752386
- ccm2 (CCM2 scaffold protein): acts upstream of or within, IMP PMID:25625206
- med10 (mediator complex subunit 10): acts upstream of or within, IMP PMID:27343557
- nppa (natriuretic peptide A): acts upstream of or within, IGI with ZFIN:ZDB-GENO-190118-2 PMID:29752386
